Organism: Mus musculus
Source: Mouse Genome Informatics, Mammalian Phenotype annotations of single-gene genotypes

Genes whose perturbation gives this phenotype (1):
- Tbr1 (T-box brain transcription factor 1): Tbr1<tm1Jlr>/Tbr1<tm1Jlr> PMID:9883721

Phenotype: abnormal olfactory bulb tufted cell morphology
any structural anomaly of the principal glutaminergic neuron located in the outer third of the external plexiform layer of the olfactory bulb; a single short primary dendrite traverses the outer external plexiform layer and terminates within an olfactory glomerulus in a tuft of branches, where it receives the input from olfactory receptor neuron axon terminals; axons of the tufted cells transfer information to a number of areas in the brain, including the piriform cortex, entorhinal cortex, olfactory tubercle, and amygdala
Identifier: MP:0009955
Parent terms: is a abnormal olfactory bulb external plexiform layer morphology
